Gene set: TG(20:4(5Z,8Z,11Z,14Z)/20:4(8Z,11Z,14Z,17Z)/22:5(7Z,10Z,13Z,16Z,19Z))
Species: Homo sapiens
Database: Harmonizome dataset HMDB Metabolites of Enzymes
Link: http://www.hmdb.ca/metabolites/HMDB54295
Set type: metabolite
Association: protein-metabolite associations by manual literature curation
Measurement: association by literature curation

Genes (34):
- APOA1 (apolipoprotein A1)
- APOA4 (apolipoprotein A4)
- APOA5 (apolipoprotein A5)
- APOB (apolipoprotein B)
- APOC3 (apolipoprotein C3)
- APOE (apolipoprotein E)
- CD36 (CD36 molecule (CD36 blood group))
- CEL (carboxyl ester lipase)
- CES1 (carboxylesterase 1)
- CETP (cholesteryl ester transfer protein)
- CPT1A (carnitine palmitoyltransferase 1A)
- CPT1B (carnitine palmitoyltransferase 1B)
- CPT2 (carnitine palmitoyltransferase 2)
- DGAT1 (diacylglycerol O-acyltransferase 1)
- DGAT2 (diacylglycerol O-acyltransferase 2)
- LIPA (lipase A, lysosomal acid type)
- LIPC (lipase C, hepatic type)
- LIPE (lipase E, hormone sensitive type)
- LIPF (lipase F, gastric type)
- LIPG (lipase G, endothelial type)
- LPL (lipoprotein lipase)
- MGLL (monoglyceride lipase)
- MOGAT1 (monoacylglycerol O-acyltransferase 1)
- MOGAT2 (monoacylglycerol O-acyltransferase 2)
- MOGAT3 (monoacylglycerol O-acyltransferase 3)
- MTTP (microsomal triglyceride transfer protein)
- P4HB (prolyl 4-hydroxylase subunit beta)
- PLB1 (phospholipase B1)
- PNLIP (pancreatic lipase)
- PNLIPRP1 (pancreatic lipase related protein 1)
- PNLIPRP2 (pancreatic lipase related protein 2 (gene/pseudogene))
- PNPLA3 (patatin like domain 3, 1-acylglycerol-3-phosphate O-acyltransferase)
- PNPLA4 (patatin like domain 4, phospholipase and triacylglycerol lipase)
- SLC27A1 (solute carrier family 27 member 1)
